zinc efflux transmembrane transporter activity (GO:0022883)
Mus musculus, miEAA, GO Annotations indirect mature

microRNAs (3):
- mmu-miR-190a-5p
- mmu-miR-15a-5p
- mmu-miR-297a-5p
